Organism: Homo sapiens
Source: Harmonizome dataset GAD Gene-Disease Associations
Set type: disease
Association: gene-disease associations curated from genetic association studies
Measurement: genetic association by data aggregation from genome-wide association and other genetic association studies

Genes (7):
OPRM1 ADH1B OPRD1 OPRK1 MAOA ALDH2 SLC6A4

Gene set: alcohol-related disorders
